# HOMEZ (homeobox and leucine zipper encoding)

Organism: Homo sapiens
Source: ChEA3 tissue library, liver
Content: genes co-expressed with the factor in samples of this tissue

Co-expressed genes (300):
DTD2, TSSK4, GMPR2, RP11-84C10.1, RHOQP1, UBR7, YBX1P1, RP11-641C17.4, RP11-173A8.2, ZNF398, ENSAP2, ZBTB3, EIF1AD, HMGN1P3, PRORP, GPANK1, OTUB2, RP11-18B3.3, RP11-723O4.6, POLE2, CTD-2540L5.9, TOMM20L, PPEF2, RP11-777F6.3, RP11-603K19.1,
PSMA2P1, NUS1P1, RP4-714D9.4, RP11-665C16.1, HIF1AP1, CBX5P1, NOP9, AC005086.3, PARS2, DBR1, POU5F1P4, AKAP3, RP4-791C19.1, RP11-201O14.2, RP11-864N7.2, DPRXP3, CTB-159G17.4, RP11-345J4.3, LYPLA2P2, OR7E100P, SUPT16H, RP11-452G18.1, RP11-849F2.10, SETP14, RP4-560B9.6,
RPS27P29, SNRPEP4, RPL21P10, TMED8, INSM2, FKBPL, BCL2L2, ZW10, RP11-778J16.2, SNW1, NOX5, RP11-289I10.2, RP11-255B23.1, GS1-388B5.3, RP11-114M1.3, CYP51A1P1, MRPS27, TPT1P2, B3GAT3P1, XXCOS-LUCA11.5, CTD-2179L22.1, TXNDC16, PTGES3P3, SRMP2, RP11-416L21.1,
SSR1P2, LRR1, RPL29P33, RP1-136J15.5, PRMT5, CPSF2, AXDND1, RPL36AP41, PPIHP1, NUDT16, RP11-545A16.3, RPL23AP89, OTUD4P1, CTD-2278B20.1, TPT1P3, TRMT5, RP11-91K8.2, LRRC74A, HSPA1L, URB2, CEP128, RP5-1163L11.2, ZNF79, BUD13, RP11-298I3.5,
ACAD9, CCDC185, FAM20B, RP11-201O14.1, ZNF843, PROS2P, RP11-99A14.1, H1-8, SEPHS1P6, RP11-395N6.4, RP11-479I16.2, RP11-91A18.1, MRPL3, ZNF619, HNRNPA1P24, RPS12P2, WDR31, ZNF90P1, RP11-768G7.1, TMCO5B, POM121L4P, RPS24P13, RP11-18M17.1, RP11-351I24.3, PLA2G10,
CYP51A1P2, DUS4L, CIPC, PLEKHF2, EIF2S1, HSPA8P20, NRSN1, SRP54, CTSLP4, API5P1, PSMD10P3, ARHGAP42P4, AP000620.1, CCDC66, PTCD2, RP11-160A9.3, POC1A, RNF7P1, AL022067.1, HSPE1P2, MAVS, HECTD1, RP11-592N21.1, ABCC8, GON7,
RPL10AP5, DPRXP2, CBX3P2, CHD8, ZNF45, COIL, NUTF2P8, SNX18P4, CPSF3, ANKRD26P4, TRDV2, SCFD1, AP4S1, GEMIN2, SNX15, AC073476.1, RPL23AP94, NPM1P17, RP11-629F19.1, PROP1, VPS25P1, RP11-259F16.3, CTC-451P13.1, STRBP, METTL13,
NUP62CL, AHSA1, RP11-49I11.2, GTF2F2, RP11-95I19.2, RP11-49I11.3, METTL15P1, TINF2, METTL2B, DNAJC14, RPS20P5, PSMA6P2, RP11-708L7.7, KIAA0586, ZSCAN20, CRNKL1, EAPP, CFAP418, LGR6, GMFBP1, STX19, BORA, CDK7P1, RP1-146I3.1, DCAF16,
RP11-315D16.2, AC011742.3, TMEM14EP, DNAAF2, ZNF77, ARL11, ISY1-RAB43, VIRMA, WDR5B, AC012065.5, MED20, RP13-258O15.1, P2RY14, LGMNP1, ZFYVE1, PTTG1P1, PMS2, CENPS, RP11-761B3.1, HNRNPCP9, RP11-347C12.3, TDRD5, PLCL1, RAB39A, ATRIP,
PSMC1, PDE12, RP11-218F4.2, HMGB3P14, RUVBL1, RP11-5P22.1, CPLANE2, UBE2Q2P10, CTD-2063L20.1, AC007327.6, GTPBP8, ETF1P2, ZBTB39, RPL36AP45, RAD51AP1P1, EXOC4, RPL22P11, NEDD8-MDP1, HMGB1P41, PDZD9, UFSP1, AC073464.4, RFT1, HAUS4, LSM12P1,
FANCM, DNAJB8, KIAA1143, ICA1L, AP000857.2, SLC39A9, RP11-767N6.2, AC016629.7, MAPT, FAM228A, EIF3FP1, MIS18BP1, MDGA2, WDCP, NUDT4B, NUDT4P2, GTF2IRD2P1, MFAP1, RP11-112J1.3, ISY1, WDR12, GMPS, ZNF646, RP11-466F5.4, OR7E59P,
ZNF169, LCA5L, AC242988.1, G2E3, DPF2, RP11-1074O12.1, BCL2L2-PABPN1, ASTE1, QTRT2, RP11-889L3.1, ACTRT3, CBX3P4, SNRNP40, ZFR2, XTBD1, RAD54B, TAF4B, GVQW1, LIN52, RPL12P12, ZNF500, ACTR8, USP1, ALKBH1, KBTBD6
